Phenotype: Trichoepithelioma
Species: Homo sapiens
Database: Human Phenotype Ontology gene annotations
Description: A benign hair follicle tumor whose tumor cells form rudimentary hair follicles but not actual hair shafts. A trichoepithelioma is usually less than one centimeter, firm, round, and shihy with yellow, pink, brown, or bluish color. They may occur multiply, usually on the face, and may gradually increase in number with age.
Identifier: HP:0025367
Parent terms: is a Hair follicle neoplasm

Genes with this phenotype in their diseases (1):
- CYLD (CYLD lysine 63 deubiquitinase): trichoepithelioma, multiple familial, 1 (OMIM:601606, 13/13)
